Gene list: DZIP3
Species: Homo sapiens
Database: Harmonizome dataset Pathway Commons Protein-Protein Interactions
Description: DAZ interacting zinc finger protein 3.  (NCBI Entrez Gene Database, 9666)
Link: http://www.ncbi.nlm.nih.gov/gene/9666
Set type: interacting protein
Association: protein-protein associations from low-throughput or high-throughput protein-protein interaction data
Measurement: association by data aggregation

Genes (73):
UBE2D2, UBE2E3, UBE2I, AKTIP, TSC1, MAGED1, ANKRD13A, NRBF2, DAZ1, TRIM21, UBE2V2, TOM1L1, DIABLO, H2BC21, AFG3L2, PRKDC, PCGF3, ITCH, AMBRA1, TOLLIP, UBE2E2, ATG14, UBE2D1, UBE2E1, UBE2W,
ZWINT, IRAK1, UBE2H, GSPT1, SMC1A, SMC3, BIRC2, NEDD4L, PTOV1, RNF38, RAD18, WRNIP1, HDAC3, PIK3R4, UBE2D4, UBE2U, UBE2K, ABCB6, TP53BP2, PEG10, IRAK2, HDAC1, PPP1CA, UBE2N, UBC,
CSTF1, NCOR1, UVRAG, TCAF1, UBE2R2, UBE2D3, UBE2Z, BIRC3, TRABD, SEH1L, RLIM, TSG101, ATXN1, NT5DC2, SLC27A4, RUBCN, XIAP, TBC1D7, BECN1, UBR3, UBE2V1, RUBCNL, PIK3C3
